primary sex determination (GO:0007538)
Drosophila melanogaster, FlyEnrichr library GO Biological Process GeneRIF Predicted zscore

Set type: genes predicted for the term from their co-expression with genes already linked to it

Genes (76):
Axn, GluClalpha, AP-2alpha, psq, Fife, Calx, Dab, Sh, EndoA, rtp, Piezo, Gr22e, DCTN1-p150, unc80, syd, DMAP1, Srrm1, su(Hw), pasha, na, milt, crb, Nmdar1, sca, Ca-alpha1D,
Tao, vn, fzy, Ir84a, RhoGAP100F, ftz-f1, nompC, unc79, Atx2, tutl, trbl, bs, Khc-73, bab2, NaCP60E, oxt, boss, SoYb, Spt5, oc, LIMK1, didum, siz, Vav, cac,
tay, Letm1, Or49a, dnr1, RyR, ssx, Or83c, sdt, Scr, ras, sky, Mmp2, sli, hppy, kel, CanA1, pyd, sdk, okr, mon2, qvr, slo, cno, flfl, AMPKalpha,
DopEcR
